# sos-1

Organism: Caenorhabditis elegans
Source: WormEnrichr library Gene Interaction Hubs BioGRID 2018
Set type: interaction partners of the named gene

Genes (65):
- mog-5 (putative pre-mRNA-splicing factor ATP-dependent RNA helicase mog-5)
- dhc-1 (Dynein heavy chain, cytoplasmic)
- hsp-16.11 (Heat shock protein Hsp-16.1/Hsp-16.11)
- zyg-9 (Zygote defective protein 9)
- spn-4 (RRM domain-containing protein)
- eor-2 (EOR-2)
- spv-1 (F-BAR domain-containing protein;Spermathecal Physiology Variant)
- sel-9 (Suppressor/enhancer of lin-12 protein 9)
- vps-28 (Vacuolar protein sorting-associated protein 28 homolog)
- let-502 (Rho-associated protein kinase let-502)
- itr-1 (Inositol 1,4,5-trisphosphate receptor itr-1)
- F54D5.5 (uncharacterized protein)
- mup-4 (Transmembrane matrix receptor MUP-4)
- pop-1 (Protein pop-1)
- cgh-1 (ATP-dependent RNA helicase cgh-1)
- gsp-1 (Serine/threonine-protein phosphatase PP1-alpha)
- eps-8 (SAM domain-containing protein;SH3 domain-containing protein)
- pat-3 (Integrin beta pat-3)
- lir-1 (BED-type domain-containing protein;LIn-26 Related)
- mex-5 (Zinc finger protein mex-5)
- unc-62 (Homeobox protein unc-62)
- plc-1 (1-phosphatidylinositol 4,5-bisphosphate phosphodiesterase epsilon-1;Phosphoinositide phospholipase C)
- sel-8 (Protein lag-3)
- ceh-6 (Homeobox protein ceh-6)
- sos-1 (Son of sevenless homolog)
- Y38H6C.20 (Protein kinase domain-containing protein)
- hmg-1.2 (High mobility group protein 1.2)
- mog-4 (putative pre-mRNA-splicing factor ATP-dependent RNA helicase mog-4)
- gsk-3 (Glycogen synthase kinase-3)
- egl-15 (Myoblast growth factor receptor egl-15;receptor protein-tyrosine kinase)
- lag-1 (Suppressor of hairless protein homolog)
- let-756 (Protein let-756)
- mua-3 (Transmembrane cell adhesion receptor mua-3)
- pha-4 (Defective pharyngeal development protein 4)
- lam-2 (Laminin-like protein lam-2)
- hlh-1 (Myoblast determination protein 1 homolog)
- sur-6 (Serine/threonine-protein phosphatase 2A regulatory subunit sur-6)
- his-2 (Histone H3)
- chk-1 (Serine/threonine-protein kinase chk-1)
- dpy-22 (Mediator of RNA polymerase II transcription subunit 12)
- hbl-1 (C2H2-type domain-containing protein;Hunchback-like protein)
- mom-2 (Protein mom-2)
- irx-1 (Putative iroquois-class homeodomain protein irx-1)
- pal-1 (Homeobox protein pal-1)
- pax-3 (Paired box protein 3 homolog)
- let-60 (Ras protein let-60)
- che-2 (WD_REPEATS_REGION domain-containing protein)
- sem-5 (Sex muscle abnormal protein 5)
- par-5 (14-3-3 domain-containing protein;14-3-3-like protein 1)
- clk-2 (Telomere length regulation protein clk-2)
- pdi-2 (Protein disulfide-isomerase 2)
- trr-1 (Transcription-associated protein 1)
- pnk-1 (Pantothenate kinase;pantothenate kinase)
- hmp-2 (Armadillo/beta-catenin-like repeat protein;Beta-catenin-like protein hmp-2)
- pat-2 (Integrin alpha pat-2)
- bar-1 (Beta-catenin/armadillo-related protein 1)
- unc-52 (Basement membrane proteoglycan;Basement membrane-specific heparan sulfate proteoglycan core protein;Ig-like domain-containing protein)
- cye-1 (G1/S-specific cyclin-E)
- din-1 (Daf-12-interacting protein 1)
- tig-2 (TGF-beta family profile domain-containing protein)
- unc-120 (Serum response factor homolog)
- mys-1 (Histone acetyltransferase Tip60 homolog)
- hpd-1 (4-hydroxyphenylpyruvate dioxygenase)
- mex-3 (Growth-regulating factor;K Homology domain-containing protein)
- lin-40 (DIOX_N domain-containing protein;ELM2 domain-containing protein)
